# dCTP catabolic process

Organism: Sus scrofa
Source: Gene Ontology annotations
Aspect: biological process
Evidence codes: IBA biological aspect of ancestor; IEA electronic annotation

The chemical reactions and pathways resulting in the breakdown of dCTP, deoxycytidine triphosphate.

Genes annotated directly (1):
- DCTPP1 (dCTP pyrophosphatase 1): involved in, IBA; IEA

Identifier: GO:0006253
Synonyms: dCTP breakdown; dCTP catabolism; dCTP degradation
Parent terms: is a deoxyribonucleoside triphosphate catabolic process; is a pyrimidine deoxyribonucleoside triphosphate catabolic process; is a pyrimidine deoxyribonucleotide catabolic process; is a dCTP metabolic process
